# CACNB3

Organism: Homo sapiens
Source: miEAA, miRTarBase mature

microRNAs (3):
hsa-miR-196b-5p hsa-miR-335-5p hsa-miR-34a-5p
